# regulation of macrophage chemotaxis

Organism: Canis lupus familiaris
Source: Gene Ontology annotations
Aspect: biological process
Evidence codes: IBA biological aspect of ancestor; IEA electronic annotation

Any process that modulates the rate, frequency or extent of macrophage chemotaxis. Macrophage chemotaxis is the movement of a macrophage in response to an external stimulus.

Genes annotated directly (2):
- PTK2B (protein tyrosine kinase 2 beta): involved in, IEA
- MTUS1 (microtubule associated scaffold protein 1): involved in, IBA; IEA

Further genes annotated to more specific terms (12):
A0A8I3Q4R3, AKIRIN1, C3AR1, C5, C5AR1, CMKLR1, CSF1, CXCL17, MIF, MSTN, RARRES2, TRPV4

Identifier: GO:0010758
Parent terms: is a regulation of leukocyte chemotaxis; is a regulation of macrophage migration
Regulates: regulates macrophage chemotaxis
Child terms with annotated genes: positive regulation of macrophage chemotaxis (10); negative regulation of macrophage chemotaxis (2)
